Signature: Breast_Zhang09_81genes
Species: Homo sapiens
Database: GeneSigDB
Description: Supplementary Table 3: Description of the 81 genes used as the copy number signature The top 53 genes are from ER-positive tumors  the bottom 28 from ER-negative tumors
Tissue: Breast
Study organism: Human
Platform: Affymetrix SNP chips
Source paper: PMID 19336569, SuppTable31

Genes (77):
- TSPYL4 (TSPY like 4)
- EIF5B (eukaryotic translation initiation factor 5B)
- TCP10L (t-complex 10 like)
- MME (membrane metalloendopeptidase)
- APOL4 (apolipoprotein L4)
- KAT14 (lysine acetyltransferase 14)
- POLR2E (RNA polymerase II, I and III subunit E)
- VMP1 (vacuole membrane protein 1)
- ELOC (elongin C)
- SPTLC2 (serine palmitoyltransferase long chain base subunit 2)
- FAM168B (family with sequence similarity 168 member B)
- CSTF1 (cleavage stimulation factor subunit 1)
- ADAMTS1 (ADAM metallopeptidase with thrombospondin type 1 motif 1)
- TSPYL1 (TSPY like 1)
- ATP6V1G1 (ATPase H+ transporting V1 subunit G1)
- CDK5RAP1 (CDK5RAP1 mitochondrial tRNA methylthiotransferase)
- HEATR6 (HEAT repeat containing 6)
- ARL6IP1 (ARL6 interacting reticulophagy regulator 1)
- ARF4 (ARF GTPase 4)
- RTF2 (replication termination factor 2)
- RPLP0 (ribosomal protein lateral stalk subunit P0)
- YTHDF3 (YTH N6-methyladenosine RNA binding protein F3)
- TERF1 (telomeric repeat binding factor 1)
- PPM1D (protein phosphatase, Mg2+/Mn2+ dependent 1D)
- RAD54B (RAD54 homolog B)
- ACTR10 (actin related protein 10)
- PTH (parathyroid hormone)
- SMC4 (structural maintenance of chromosomes 4)
- FBXO31 (F-box protein 31)
- PPP1R3D (protein phosphatase 1 regulatory subunit 3D)
- NPC2 (NPC intracellular cholesterol transporter 2)
- EIF4E2 (eukaryotic translation initiation factor 4E family member 2)
- NFKBIA (NFKB inhibitor alpha)
- RAB7A (RAB7A, member RAS oncogene family)
- ASF1A (anti-silencing function 1A histone chaperone)
- ACOT4 (acyl-CoA thioesterase 4)
- NME2 (NME/NM23 nucleoside diphosphate kinase 2)
- RAE1 (ribonucleic acid export 1)
- MOV10 (Mov10 RNA helicase)
- ZNF24 (zinc finger protein 24)
- VDAC3 (voltage dependent anion channel 3)
- FOXO3 (forkhead box O3)
- TF (transferrin)
- PREP (prolyl endopeptidase)
- HDAC1 (histone deacetylase 1)
- WDR41 (WD repeat domain 41)
- BSDC1 (BSD domain containing 1)
- SLCO3A1 (solute carrier organic anion transporter family member 3A1)
- POLR2K (RNA polymerase II, I and III subunit K)
- NACA (nascent polypeptide associated complex subunit alpha)
- MRPS21 (mitochondrial ribosomal protein S21)
- TBC1D15 (TBC1 domain family member 15)
- RPL30 (ribosomal protein L30)
- PSMA6 (proteasome 20S subunit alpha 6)
- BCLAF1 (BCL2 associated transcription factor 1)
- NADK2 (NAD kinase 2, mitochondrial)
- DPY19L4 (dpy-19 like 4)
- SUSD6 (sushi domain containing 6)
- MED23 (mediator complex subunit 23)
- MTERF3 (mitochondrial transcription termination factor 3)
- RPS6KB1 (ribosomal protein S6 kinase B1)
- METTL5 (methyltransferase 5, N6-adenosine)
- COX5B (cytochrome c oxidase subunit 5B)
- NANP (N-acetylneuraminic acid phosphatase)
- DUT (deoxyuridine triphosphatase)
- HDAC2 (histone deacetylase 2)
- ARF1 (ARF GTPase 1)
- SEC22A (SEC22 homolog A, vesicle trafficking protein)
- ATP5F1E (ATP synthase F1 subunit epsilon)
- ANXA4 (annexin A4)
- MEF2C (myocyte enhancer factor 2C)
- TTN (titin)
- SEC61G (SEC61 translocon subunit gamma)
- CD59 (CD59 molecule (CD59 blood group))
- GALNT5 (polypeptide N-acetylgalactosaminyltransferase 5)
- SLC35B1 (solute carrier family 35 member B1)
- REV3L (REV3 like, DNA directed polymerase zeta catalytic subunit)
